# Sox17 (SRY (sex determining region Y)-box 17)

Organism: Mus musculus
Source: TransmiR v3, ChIP-seq

Level 1: binding at a predicted promoter (6):
- mmu-mir-101c
- mmu-mir-12197
- mmu-mir-146b
- mmu-mir-5620
- mmu-mir-6236
- mmu-mir-6910

Level 2: binding at a promoter supported by high-throughput data (6):
- mmu-mir-5121
- mmu-mir-686
- mmu-mir-7024
- mmu-mir-7069
- mmu-mir-707
- mmu-mir-8093
